microRNA set: metaphase plate congression (GO:0051310)
Species: Mus musculus
Database: miEAA, GO Annotations indirect mature

microRNAs (9):
mmu-miR-674-5p, mmu-miR-301b-3p, mmu-miR-19a-3p, mmu-miR-539-5p, mmu-miR-706, mmu-miR-19b-3p, mmu-miR-3078-5p, mmu-miR-125a-3p, mmu-miR-3473d
